Organism: Mus musculus
Source: Gene Ontology annotations
Aspect: biological process
Evidence codes: IEA electronic annotation; ISO sequence orthology; ISS sequence or structural similarity

Genes annotated directly (2):
- Inhba (inhibin beta-A): involved in, ISS; IEA; ISO
- Inha (inhibin alpha): involved in, IEA

Further genes annotated to more specific terms (7):
- Acvr2a (activin receptor IIA)
- Inhbb (inhibin beta-B)
- Ucn2 (urocortin 2)
- Crhr2 (corticotropin releasing hormone receptor 2)
- Foxl2 (forkhead box L2)
- Smad4 (SMAD family member 4)
- Lep (leptin)

GO term: regulation of follicle-stimulating hormone secretion
Any process that modulates the frequency, rate or extent of the regulated release of follicle-stimulating hormone.
Identifier: GO:0046880
Synonyms: regulation of follicle stimulating hormone secretion; regulation of FSH secretion
Parent terms: is a regulation of gonadotropin secretion
Regulates: regulates follicle-stimulating hormone secretion
Child terms with annotated genes: positive regulation of follicle-stimulating hormone secretion (5); negative regulation of follicle-stimulating hormone secretion (4)
